Organism: Homo sapiens
Source: miEAA, miRTarBase mature

microRNAs (27):
- hsa-miR-29c-3p
- hsa-miR-4755-5p
- hsa-miR-519e-5p
- hsa-miR-16-5p
- hsa-miR-5006-3p
- hsa-miR-580-5p
- hsa-miR-519d-5p
- hsa-miR-5695
- hsa-miR-767-5p
- hsa-miR-3938
- hsa-miR-34a-5p
- hsa-miR-335-5p
- hsa-miR-340-5p
- hsa-miR-6072
- hsa-miR-623
- hsa-miR-29a-3p
- hsa-miR-145-3p
- hsa-miR-98-5p
- hsa-miR-204-5p
- hsa-miR-29b-3p
- hsa-miR-4777-5p
- hsa-miR-211-5p
- hsa-miR-3663-3p
- hsa-miR-6891-3p
- hsa-miR-6832-3p
- hsa-miR-515-5p
- hsa-miR-4777-3p

microRNA set: CDC23
